Organism: Aspergillus nidulans FGSC A4
Source: Gene Ontology annotations
Aspect: biological process
Evidence codes: IBA biological aspect of ancestor; IEA electronic annotation

Genes annotated directly (3):
- ANIA_03946 (protein kinase sldA): involved in, IBA
- ANIA_04085 (protein phosphatase 2A structural subunit TPD3): involved in, IBA
- ANIA_09467 (protein phosphatase 2A regulatory subunit RTS1): involved in, IEA

GO term: meiotic sister chromatid cohesion, centromeric
The cell cycle process in which centromeres of sister chromatids are joined during meiosis.
Identifier: GO:0051754
Synonyms: centromeric meiotic sister chromatin cohesion; meiotic sister chromatid cohesion at centromere; sister chromatid cohesion at centromere at meiosis I
Parent terms: is a meiotic sister chromatid cohesion; is a centromeric sister chromatid cohesion
Child terms with annotated genes: maintenance of meiotic sister chromatid cohesion, centromeric (1)
